Chronic Total Occlusion Vessel
Homo sapiens, Harmonizome dataset DisGeNET Gene-Disease Associations

Link: https://www.disgenet.org/browser/0/1/0/C3275069
Set type: disease
Association: gene-disease associations curated from genetic association studies
Measurement: genetic association by data aggregation from genome-wide association and other genetic association studies

Genes (32):
RPSA, ANGPT2, CCS, TNF, PADI4, BTK, APEX1, CKM, DHX40, ITGB2, LAD1, CARTPT, VPS51, SULT1E1, HAP1, MVP, CRP, ALB, IL6, DLD, LCN2, P2RY12, PTPRA, SPP1, PCYT1A,
LRP1, SERPINA5, ANG, ABCD1, LPA, CAD, ALDH2
